# uridine phosphorylase activity

Organism: Rattus norvegicus
Source: Gene Ontology annotations
Aspect: molecular function
Evidence codes: IBA biological aspect of ancestor; IEA electronic annotation; ISO sequence orthology

Catalysis of the reaction: uridine + phosphate = uracil + alpha-D-ribose 1-phosphate.

Genes annotated directly (2):
- Upp1 (uridine phosphorylase 1): enables, IEA; IBA; ISO
- Upp2 (uridine phosphorylase 2): enables, IEA; IBA; ISO

Identifier: GO:0004850
Parent terms: is a pyrimidine-nucleoside phosphorylase activity
